Gene set: NICOTINE POLACRILEX
Species: Homo sapiens
Database: Harmonizome dataset DGIdb Drug Targets 2026
Link: https://dgidb.org/results?searchType=drug&searchTerms=NICOTINE POLACRILEX
Set type: drug
Association: protein-drug associations by data aggregation and curation
Measurement: association by data aggregation

Genes (43):
ADGRL3, EPB41, NRXN1, FMO1, CREB1, DBH, CHRNA9, CHRNA10, CHRNB2, CHAT, NR4A1, POR, CHRNA4, UGT1A7, HTR3B, ELANE, UGT1A4, LEP, CP, AFP, NTF3, CHRNA2, VHL, E2F1, CDKN1A,
GRIN3A, APOE, DDIT3, NRG1, MAOA, TGFB1, CHRNA3, BAX, CDK4, CHRNA7, SLC6A3, BDNF, TRPA1, DRD1, DRD4, ABCB1, CYP2D6, CYP3A4
